GO term: U2-type catalytic step 2 spliceosome
Species: Schizosaccharomyces pombe
Database: Gene Ontology annotations
Description: A spliceosomal complex that contains the U2, U5 and U6 snRNPs bound to a splicing intermediate in which the first catalytic cleavage of the 5' splice site has occurred. The precise subunit composition differs significantly from that of the catalytic step 1, or activated, spliceosome, and includes many proteins in addition to those found in the U2, U5 and U6 snRNPs.
Identifier: GO:0071007
Synonyms: major catalytic step 2 spliceosome
Parent terms: is a U2-type spliceosomal complex; is a catalytic step 2 spliceosome
Aspect: cellular component
Evidence codes: IBA biological aspect of ancestor

Genes annotated directly: part of, IBA (5):
cwf5, cwf4, cwf3, cwf10, cwf2
